Set: UCSD-242L
Species: Homo sapiens
Database: Harmonizome dataset Klijn et al., Nat. Biotechnol., 2015 Cell Line Gene Expression Profiles
Description: cell line derived from skin (Klijn et al., Nat. Biotechnol., 2015)
Set type: cell line
Association: gene-cell line associations by differential expression of gene across cell lines
Measurement: gene expression by RNA-seq

High expression (718):
PLXNB3, GLB1L, BAIAP2L2, TPT1-AS1, CILK1, ANKFY1, NOL12, TMTC2, ANKRD54, PRR7, FAM86DP, SLC67A1-AS, PRR7-AS1, SLC25A11, PHLDA2, PLCB1, GXYLT2, SLC35B2, PRKCD, SVIL, KIF13A, SDC3, IFFO1, LOC728715, RMRP,
PACSIN2, CNP, TNRC6B, MIR658, ZZEF1, CAMTA2, GDF11, TAMALIN, FBXO7, SPON2, MMACHC, PCDH12, CHST6, NBPF3, TRMU, HPS5, RNU2-1, RNU2-2, DNAJB7, IL1RAP, GAS2L3, GPR180, MELTF, LOXL4, MRPS18A,
RTCB, RPPH1, PTPN23, POLR3H, SLC4A2, SUN2, ST3GAL4, SASH1, XYLB, TRIM2, CHAMP1, RPS19BP1, TMX4, NHSL1-AS1, ETFB, NUP50, ABCB9, STAB2, MCAM, TBC1D4, ULBP3, MIRLET7BHG, TRAF3IP2, CADM4, DAG1,
BECN1, NFATC2, PPP6R2, FARP2, MAFF, GORASP1, TRPV4, RELL1, ITPK1, WDR81, CCDC134, LMF2, SELENON, WDR46, PXDC1, RN7SK, NCAPH2, PRR4, SYNM, MAP3K6, LOC100506459, BBS5, KLHL21, FAM167B, PARVB,
NOCT, CNTF, POLR3G, MELTF-AS1, GASK1B, SNORD139, CYB5R3, FMNL2, KAT2B, PTPRG, ZC3H7B, EXT2, MIR4647, HLA-DMA, POLDIP3, TRIOBP, MIA-RAB4B, SPATA13, RPUSD3, GDF15, LOXL3, REV3L, PRR34, SLC26A2, FKBP1A,
AP5S1, NT5DC3, CSRP2, APOBEC2, SUSD5, PFN1, CC2D1B, VPS37B, SERPINE2, SLC5A4, B4GALT6, MIMS1, MPZ, DIP2B, ENTPD6, TBC1D16, LOC90834, ARHGAP31, NRP2, PLOD1, TMEM184B, RASA3, FRG1BP, RRP7A, AP1S2,
RAB5C, H2AC12, SYTL2, DDB2, CRELD2, SLC22A1, LOC100133039, SIRPA, INPP5F, COPG1, AGPAT1, NCKAP5L, PITPNM2, FLACC1, IRS2, TUBB2A, SNORD83B, CREBL2, ITGA9, APOBEC3D, FNTB, NHSL1, CERT1, PYGB, GGA1,
LOC100130357, BIN3, SH2B3, SLC25A4, IGF2R, RAPSN, FAM43A, MTUS1, EOGT, SNX10, GSN, PTPRG-AS1, COX7A1, LINC00673, FKBP1A-SDCBP2, BEST1, RRP7BP, OVCA2, FRMD4A, ARHGAP5-AS1, TMEM229B, TRPV2, PINX1, AARS2, TMPRSS5,
RPL23AP82, FRMD5, EIF3D, CDK2AP1, LOC100507547, UXS1, CHPT1, TM4SF19, WDFY2, TNC, PMM1, RXYLT1, CNTD1, MBNL2, DCPS, ABTB2, TM4SF19-DYNLT2B, PGM1, GMPPB, TSPO, TANC1, BTN2A2, YWHAH, ATRN, HLA-L,
METRN, QDPR, EP300, CYP27A1, GPNMB, NUP50-DT, SLC39A7, CNPY2, GTSE1, KDELR3, CCNQ, SBF1, ATP6V1B2, RNA28S5, SCUBE3, TBC1D22A, NES, CBX6, MLXIP, MIR1825, SCARNA10, PMP22, WWTR1, CHURC1-FNTB, UNC5CL,
MAD1L1, SLC1A4, BICD1, ITGB5, SNORA53, MFSD12, ENDOD1, TEKTIP1, GPX1, SNPH, PLA2G6, L3HYPDH, PCDHGC3, SH3BP5, SAMD4A, ALOX12, PLD2, TRIM9, NXT2, CD63, DPH1, ANGPTL4, SHC4, MIEF1, H1-4,
RDH12, PRRT1, SNX1, SEC14L1P1, ATP13A2, TAF1C, AQP6, SNORA73A, B3GNT7, RIN3, TXN2, PARD6G, ZFP91-CNTF, BAK1, ARHGDIA, ABCD1, SRGAP2B, THEM4, AMOT, SNORA73B, OSGIN1, LHFPL2, LBX2, HMG20B, MAP2K2,
PRR34-AS1, SLC67A1, SLC61A1, TTC23, PPP1R12B, ANKS1A, POFUT1, MAD2L1BP, ANXA5, UBE3C, NSG1, CAPN3, LPCAT2, LTBR, MYBBP1A, PLOD3, ABR, PPFIBP1, SLC24A5, RENBP, UBAP1L, ATG101, PPT2-EGFL8, EMILIN1, TNFRSF10B,
LAMP1, SNORD1C, TBC1D7, MYO5A, PIMREG, TMEM201, ATOX1, IFI35, LDLRAD3, PPT2, ZFYVE16, SESN3, PRH1-PRR4, GNRH2, ABHD6, FAHD2A, PLEKHH1, LARGE1, RNF167, FGD4, ZNF595, PFKFB4, TAB3, ARSB, MIR1178,
DENND2B, MLANA, ACVR1, HTRA2, POLR2F, EGFL8, GMPPA, LDLRAP1, ETV5, PELP1, WNK4, PKD1L2, TWF2, TRIB2, PSMB6, SSH1, ZNF812P, MAP3K3, ZCCHC17, TNFRSF14, STK10, OTUD3, GPAT4, CYB5R2, TACR2,
MCM5, HIVEP3, SAMM50, MYO10, ZNF697, SYCP3, ARSA, KLF9, PGF, LRRFIP2, AFAP1L1, THBS2, SPRED1, LGALS1, GALNT2, PIN4P1, FHIP2B, UPP1, MCC, SMARCD1, NAGA, CENPB, PCDHB13, SGSH, MYG1,
NCDN, LOC100134091, TDRD7, PCDHGA7, PTGR3, HLA-DMB, PCDHGA8, PCDHGA12, SNORD43, PCDHGA6, PCDHGB1, FHDC1, PXN-AS1, AKT1, PCDHGA2, HLA-E, PCDHGC4, PCDHGB3, KIAA0930, PCDHGA10, CHPF, ZNF106, MPG, PRSS23, PCDHGA5,
AMOTL1, PCDHGC5, WSB2, PCDHGB5, LAMP2, APOL2, MOSMO, OSTM1, H3C2, SERPINB6, ETV4, PCDHGB4, PCDHGA1, PCDHGA3, PDXP, PCDHGB2, ZNF35, APOLD1, PCDHGA9, ALG12, C11orf24, GCAT, PLAT, CITED1, PCDHGB6,
SNORD83A, SNORD97, APOBEC3C, CTSK, PCDHGA4, TRABD, KCTD10, SCARNA2, CDK2, PREP, MAPKBP1, KIF16B, MIDEAS, ILK, SCO2, OSBPL10, PMEL, FITM2, IL17RC, VAT1, GAREM1, HERC2, APOBEC3B, GNPTAB, MXI1,
RAP2A, SPRY2, PLEKHA4, PCDHGB7, SNRPB2, CD109, PCDHGA11, CTSA, CHKB-DT, FKBP10, ECM1, MTMR9LP, HERC2P10, FRMD4B, PCBP4, S100A1, LOC729603, MITF, PDIA4, PDIA5, H4C3, ACP5, CDC16, STRADB, PLXNB2,
NANOS1, MFAP3L, GTPBP2, POTEKP, NIBAN1, APOBEC3A, ARHGEF11, ZNF654, NOS3, MTCH1, EFCAB5, ALAS1, EBLN2, UBASH3B, SNORA13, MIR1281, AOC2, TGDS, LYPD1, ZNF622, SERPINE3, CD59, HMGXB4, LOC646778, RCN3,
HEY1, TSPAN14, PKIG, PANK2, CIT, DNAH2, GPR19, SKIC8, LOC100131262, SERINC5, MSRA, GAS6-AS1, FMN1, TIMMDC1, LOC100132215, DESI1, DCAF4L1, FOXRED2, RCAN1, CLN8, CYP1A1, RNF144A, EHBP1, LOC100289097, RPP14,
OPHN1, DZIP1L, SYNE3, CLUH, HAUS7, SLC25A30, KHDRBS3, RAI1, ABCF2, PFKFB3, SCARNA12, MAP4, AHRR, PXN, TOM1, STIMATE-MUSTN1, LBX2-AS1, SNORA57, TNS2, P2RX6, ENO4, LYST, TFAP2A, MBP, POMGNT1,
HAPLN3, RASSF4, SLC23A2, APRG1, PC, OTUD7B, COL16A1, ITGB8, NEURL2, MEX3C, IFT81, RHBDF1, CFAP20DC, BAMBI, ZNF649, RNASEK, RAB38, ACOT7, NPAS2, SPRYD4, PCYT1A, POTEF, COL4A2, SHROOM2, MLEC,
RNF19B, DUSP4, MMP15, SHPK, TMEM51, OAF, TKT, NRM, ROCK2, MYO1H, GTF3C6, GIT2, TYMSOS, STAG3L2, FAM168A, ADORA2B, MIR3652, NGFR, COL9A3, TMEM242, ATP2A2, PTPRJ, NQO1, AGAP3, ATP11A,
LRRC34, ARNT2, MIR1292, SIPA1, SMC5-DT, HEXA-AS1, NCLN, CA5BP1, NIPAL3, FCMR, CD74, GPR39, AEBP1, RAB4B, SGSM3, PDP1, ACO2, CDK5, LPAR6, IKBIP, RNASEK-C17orf49, AOC3, SPARC, NFE2L1, KCTD15,
ELP6, KIF28P, CPM, NPFF, PTAR1, GPM6B, KANK1, ADSL, TTLL4, DHX37, POMT2, DDX12P, ABCB6, MIR1181, SNORD12, RPS27L, RAB7A, MAP3K12, CERS1, TOMM22, GDF1, MAP3K11, MRPS18B, SMPD1, LOC100288162,
CABLES1, GPHN, PRKAG1, ST6GALNAC2, TPTE2P5, CLMN, APC, COL11A2, IKZF4, ZBTB20, FAM174C, TYRO3, TMEM121, UBL3, HEG1, ZNF407, KIF3C, ADGRG1, MBD6, RNF157-AS1, ZFPL1, KIAA1549L, TXNDC15, TULP4, AGK,
SPSB1, ITGA6, EGF, C1orf216, NIM1K, TIGAR, TRIM3, CLASP1, USP6NL, C5orf15, ARMC9, ATXN1, TFAP2E, PLBD2, SNORA23, XRCC6, MIR671, RIN1

Low expression (785):
DGKE, ZER1, CEP112, CHST7, CDHR2, FLJ37035, FDPS, IQCN, CCDC117, SCML1, WAS, LOC283038, NUP133, LOC646999, PYGO2, EEF1AKMT1, TBL1X, SCAF4, TSGA10, RBM34, ZNF605, LOC643770, MEIG1, CDNF, APH1A,
PCED1B, MYORG, RMI1, RUSC1-AS1, TMEM203, LOC644762, LINC00324, CCDC162P, ENSA, GNPAT, MLH3, MACROH2A1, ZNF527, UBE2E2, IPMK, FOXP1, MSH3, SKP1P2, TBCE, ZRANB3, ZNF48, ZFP30, UPK2, LOC401127, USP43,
ZNF250, KAT8, LINC02901, LRRC75B, NSL1, ROCK1P1, NIPSNAP1, SETDB1, STX17-AS1, MCL1, CABLES2, ZFP90, EPCIP-AS1, FLVCR1, TRIM69, RPS6KB1, AK9, ZNF117, NME7, AS3MT, GKAP1, SBK1, LINC00630, PROB1, BCKDHA,
PIERCE1, PRUNE1, ZNF573, FAM185A, C1orf35, STAT4, ALOXE3, CEPT1, FAM107B, ACSBG2, ZNF554, NUCKS1, RNASET2, UTP25, ZNF837, RNF32-DT, CNOT8, NVL, PITX1, ZRANB1, LIN9, JTB, ZNF41, SURF1, LOC100506379,
GGPS1, ACBD6, KLHL12, TAF5L, ARID4B, ERV3-1, B3GNT9, ZNF571, RUFY1, PANK1, BKGD, METTL25B, TMEM38A, SYT12, MAPK9, ARL17A, THOC2, IQCH, ZNF252P, GUCA1B, TMEM116, B4GALT3, ZNF146, DCAF10, LYRM1,
MFNG, ILF2, ACTRT3, TMEM200B, MSMO1, DHCR7, EXD3, ZNF623, C5, CEACAM19, RSPH1, ABCB7, PARG, RANBP17, PPP6C, ISG20L2, SCAI, PIK3IP1, NCF2, EBP, RUSC1, BRWD1, SCML2, IRAK2, ZNF875,
ZNF510, TMEM79, HLCS, BDNF-AS, CAGE1, TAS1R3, FAM120A2P, PRPF40A, DYRK1B, MFSD8, LOC100505666, CRKL, SLC38A9, CRHR1, RPH3AL, LRRC37A2, MIEF2, ZDHHC13, SDHAF4, RSPRY1, GART, CKS1B, TAF1A, ZNF713, RABGAP1,
RTL6, BNIPL, MGARP, SLC12A6, SLC46A3, ZNG1B, MARCHF8, DDX11-AS1, FAM204A, PWWP2A, ZNF607, PARS2, LOC100294341, RBBP5, MRPL9, SUMO1, CDKL3, BET1, ANAPC16, F8, CLGN, RMI2, JAKMIP3, KIF27, ID2-AS1,
LINC02210, LRRC20, PRDM12, ECPAS, LRRC37A6P, FAM171A1, CDC26, GDPD3, SH2D2A, TERF2, RCOR3, LOC554206, PCF11, ADAR, PRCC, MIS18A, ACYP2, ZFP62, ERCC8, KNDC1, AUH, PHKA2, TPSG1, CARF, ODR4,
GID4, SNAPIN, VPS72, FMR1, EBLN3P, SET, SNX27, CCT6A3P, PRKX, STRBP, ZCWPW1, SPATA24, SRP9, CMIP, FOXO6, KHDC1, CCDC88C, ELFN2, COP1, POU2F1, BFSP2, CCDC6, HSDL2-AS1, DNA2, CCT6B,
ICMT-DT, CGNL1, TUBD1, TAPT1-AS1, CRYBG2, ACKR2, LOC401052, DEDD2, WDR59, BROX, FAM199X, VPS50, ABRAXAS2, LAGE3P1, POLD3, WWOX, PSKH1, GOLPH3L, PPP3CA-DT, GPATCH2, ATP5PO, BRCC3, PDS5A, P4HTM, S100A5,
RBM8A, ABCB10, LINC01560, SOWAHD, MIR3936HG, ARF2P, AOX2P, NKD2, TRAPPC6A, AK8, GNRHR, FBXO46, HNRNPH3, LOC100129216, INIP, ZBTB26, PRPSAP1, FLAD1, CEBPG, SH3BGR, C2orf15, KLHDC10, NFYB, PSME3IP1, MPC2,
BMP4, RBAKDN, PEX1, GNRHR2, TRMT1L, ZBTB5, ABCC1, BEND7, UCK2, SASS6, DNAI7, CFAP43, WWC3, ANKRD46, PARP16, ELF4, MTRFR, PHAF1, INTS14, RABL3, ABLIM2, SLC22A5, ENDOV, AIG1, EEF1AKMT2,
RAB40C, CAMLG, ANKAR, ADCY10, RNF44, KIAA1958, RIDA, ZNF627, MSH2, ERMAP, TMEM186, LINC00921, RRAGB, MIR600, APTR, SCYL3, DNAJC2, BRD3, TRMT2B, YY1AP1, RASA4, PAPOLG, TOR3A, HDGF, DLG1-AS1,
PEX11B, ZSWIM4, DEDD, CEP44, XKR8, XPA, RPRD2, TM7SF2, EIF4EBP2, DNAI4, RABGAP1L, SH3YL1, SNORA50A, S100PBP, MTMR1, CREB3L1, CENPV, ARNT, UBE2R2, ZMYND19, MAP3K21, SPATA32, LOC202181, RFK, CEP20,
TMEM41B, ZBTB6, GJA9, CREB1, GDAP2, POMT1, KYAT3, METTL18, POGK, BRD3OS, PTGR2, PHKA2-AS1, CNOT6, ACAT2, TTC28-AS1, MBTD1, TMOD4, CFAP210, VPS35, CCDC120, CIRSR, NOXA1, ZNF770, ITGAL, BBOF1,
FBXW2, ZNF823, USF1, SPIN1, NPEPPS, PTBP3, THUMPD1, FCHSD2, WEE2-AS1, UFC1, DDX50, NLN, JADE3, PIGC, ZNF774, RASA4B, MEAF6, ZNF815P, GABPA, TAF1, PDE6B, SFR1, DCAF12, HOOK2, CUEDC2,
RNF115, ABITRAM, ZNF251, HILPDA, AANAT, ZNF281, C4orf36, CLCN4, LINC00663, GRIN1, SIK1, MED30, ARRDC1, VCF2, CIMAP1B, DRAM2, SMKR1, PTEN, PFKFB1, ZNRF1, LOC100506753, LOC100507670, CHST15, PPP2R2D, PRKCI,
HSF2BP, ADAM8, HNRNPD, ZNF488, TSEN15, CLIC2, SPOPL, CAMSAP3, YTHDC1, CDC42SE2, USP37, ELF2, ANP32B, ZNF687, TRAF3IP3, DUSP11, RHOV, UBE2D4, CUTALP, TADA1, BID, LMO4, PPP3CA, CAMKK2, TAF5,
CDS1, RC3H1, ZP3, RDM1, LOC100130691, METTL5, LOC100506354, SPIN4, KRTCAP2, ZNF678, EMC3-AS1, GCNT1, AK7, CNOT6L, IARS2, LOC100507250, GCOM1, HADHA, ZNF277, LOC100132240, SIN3A, STPG3-AS1, ATP5PD, CWC22, WNT3,
RUMY4, COG2, GSPT1, TYW1, STX17, ICE2, NT5C1B-RDH14, PSD4, ATRX, WFDC21P, PRR29, LOC100130705, SIRT1, STOX1, MIR4750, ZNF443, PARD6B, ATR, ZNF165, RSBN1, ACE, TATDN1, NKPD1, HPD, PNRC2,
FAM120C, CFAP53, MAP2K4, C1orf53, RSBN1L, NCK1, CASTOR1, IQCH-AS1, COIL, SPTLC1, ZNF425, ZBED8L, RPS15A, WDR26, ZNF555, SQLE, BTF3L4, PEX13, KRCC1, PPP1R15B, ASCC1, CXADR, ANKRD27, SLC4A9, SCP2,
HOMEZ, MPP7, MAML1, DAP3, ZNF442, CATSPER3, DENND3, ZNF180, USP31, RAB33B, FAM149B1, SP3, CD46, C9orf40, IPO5P1, INSRR, EIF4E3, HTATSF1, CBLL1, CREB3L4, MANEAL, TMEM238, GOLM2, DNASE1, LBR,
SYNC, MIA3, ING2, HMGCS1, LCA5L, EPB41, PKLR, ERI2, PPOX, PBX1, ANGEL2, SP6, MRPS14, FIRRM, COA1, DLG1, TOMM20, DCST1, ARMH1, OLA1, EFL1, FKTN, GPBP1, MITD1, OAZ3,
FBXO28, LOC399815, YIPF6, DHDH, PCBD2, C10orf88, THAP10, RDH10, TUT7, RUMY1, OTUD5, DENND11, ZNF487, PPA2, UBXN4, SLBP, CDK1, SCRN3, FGF11, NUDT21, C1orf74, ECHDC2, TUG1, MTURN, RTCA,
UBQLN1, CDR2L, KIF24, YY1, FER1L4, TMC4, ZNF799, ODAD3, TARBP1, TBC1D2, COQ9, IAH1, HCN3, WDR31, CMC4, LRRC37A3, PGD, MIR564, SH3GLB2, PPA1, PCMTD1, RDH14, ZNF674, SPOP, TRMT61B,
ABHD18, AKTIP, KLF13, PPIL3, CFAP58, UCHL5, IPPK, RPS24, RABIF, ZNF3, SPRTN, NUDT7, TTLL13, SEC14L1, METTL2A, FSAF1, LTN1, SAMD12, C1orf50, CIMAP2, ACSM3, LOC286437, LOC729088, TUBB4B, COQ8A,
HID1, RAB3GAP2, EML5, CYTH1, CTDSPL2, ZBTB7B, ZNF594, EFNA4, GET1, TOB1-AS1, ZNF485, TRIM59, ALCAM, ZCCHC10, LPCAT4, NRARP, IST1, KIF20B, LARP1B, RTF1, LOC100131373, TM2D3, MAGOH, LPAR2, E2F5,
MTBP, PPP4R3B, RAB3GAP1, TANK, ZC3H11A, GABPB2, RAP2C, TFDP2, EFNA3, ARFGEF3, DRC9, AGL, CFD, GNAI3, AMIGO2, HSD17B7, INSR, SMIM11, PIP5K1A, CDC73, SIRPB2, HMGB3, MCMBP, WAPL, THAP2,
SLC15A3, TBC1D12, CHD1L, SMNDC1, SELENOP, BCAS2, USP21, SYCE1L, RBBP4, PHKB, HEBP2, NFXL1, GPN1, EIF4ENIF1, UPK3BL1, ZNF273, TRMT11, ARMC7, TIAL1, ZCWPW2, DNM1, INTS7, DIS3L, CAPZA2, IFT52,
FANCL, ZNF239, FLJ32255, H3P6, LOC390937, NUDCD2, ENOPH1, MEX3D, VHL, TERF1, MRPL39, FBXO45, TMCO1, TRAPPC13, LINC01023, POGZ, SCD, THAP5, FA2H, H2BC5, RBFA, SDE2, TPR, LEKR1, MAP2K1,
MARCHF5, MORC2, BBLN, ATP1A3, WDR5, RAD51L3-RFFL, GPBP1L1, MYO15A, UBE2K, TTC13
